Organism: Homo sapiens
Source: Harmonizome dataset HuGE Navigator Gene-Phenotype Associations
Set type: phenotype
Association: gene-phenotype associations by automated GWAS curation
Measurement: genetic association by text-mining

Genes (13):
KCNH2, HLA-A, TNF, NKX2-5, HLA-DQB1, HLA-C, TGFB1, KCNE1, KCNE2, ACE, HLA-DRB1, SCN5A, SCN10A

Gene set: Heart Block
Impaired conduction of cardiac impulse occurring anywhere along the conduction pathway. (Human Phenotype Ontology, HP_0012722)
